Organism: Homo sapiens
Source: DISEASES (Jensen lab), knowledge channel; confidence from 1 to 5

Genes annotated directly: confidence 5, MedlinePlus | confidence 4, UniProtKB-KW (8):
POLG, TWNK, POLG2, RRM2B, DNA2, TK2, SLC25A4, RNASEH1

Genes annotated directly: confidence 4, UniProtKB-KW (5):
DGUOK TOP3A RRM1 TYMP MGME1

Genes annotated directly: confidence 5, MedlinePlus (5):
- AFG3L2 (AFG3 like matrix AAA peptidase subunit 2)
- SPG7 (SPG7 matrix AAA peptidase subunit, paraplegin)
- OPA1 (OPA1 mitochondrial dynamin like GTPase)
- MT-TI (mitochondrially encoded tRNA isoleucine)
- MT-TL1 (mitochondrially encoded tRNA leucine 1 (UUA/G))

Term: ICD10:H494
